phosphatidylinositol-3,4,5-trisphosphate binding (GO:0005547)
Caenorhabditis elegans, WormEnrichr library Coexpression Predicted GO Molecular Function 2018

Set type: genes predicted for the term from their co-expression with genes already linked to it

Genes (101):
- aars-2 (Alanine--tRNA ligase, cytoplasmic)
- bath-42 (BTB and MATH domain-containing protein 42)
- cdc-25.1 (M-phase inducer phosphatase cdc-25.1)
- cdc-48.1 (Transitional endoplasmic reticulum ATPase homolog 1)
- ced-3 (Cell death protein 3 subunit p17)
- cku-70 (Ku domain-containing protein)
- clp-1 (Calpain clp-1)
- clp-4 (Calpain clp-4)
- cup-5 (Polycystin cation channel PKD1/PKD2 domain-containing protein)
- cyld-1 (ubiquitinyl hydrolase 1)
- daf-2 (Insulin-like receptor subunit beta;Protein kinase domain-containing protein;receptor protein-tyrosine kinase)
- daz-1 (DAZ protein 1)
- dhhc-7 (Palmitoyltransferase)
- dhhc-8 (Palmitoyltransferase)
- drp-1 (Dynamin-1-like protein drp-1)
- dut-1 (dUTP diphosphatase)
- ech-1.2 (Trifunctional enzyme subunit alpha, mitochondrial)
- efk-1 (Eukaryotic elongation factor 2 kinase)
- eif-2A (Eukaryotic translation initiation factor 2A)
- F22G12.4 (ANK_REP_REGION domain-containing protein;FYVE-type domain-containing protein)
- F35G2.1 (Sulfhydryl oxidase)
- fcho-1 (FCH domain only protein 2)
- gei-17 (E3 SUMO-protein ligase gei-17)
- gla-3 (C3H1-type domain-containing protein)
- gld-3 (Defective in germ line development protein 3)
- glh-3 (ATP-dependent RNA helicase glh-3)
- glp-1 (glp-1/Notch intracellular domain)
- gop-2 (GPN-loop GTPase 1)
- hzl-1 (DNA2/NAM7 helicase-like C-terminal domain-containing protein)
- ikke-1 (Inhibitor of nuclear factor kappa-B kinase epsilon subunit homolog 1)
- ima-2 (Importin subunit alpha-2)
- imb-2 (Importin N-terminal domain-containing protein)
- imb-3 (Importin N-terminal domain-containing protein)
- ipla-2 (Intracellular phospholipase A2)
- ipla-3 (Phospholipase A(2);phospholipase A2)
- K11H12.9 (Protein kinase domain-containing protein)
- K12D12.5 (RNase H domain-containing protein)
- kin-34 (non-specific serine/threonine protein kinase)
- kin-4 (non-specific serine/threonine protein kinase)
- lem-3 (Ankyrin repeat and LEM domain-containing protein 1 homolog)
- lex-1 (Tat-binding homolog 7)
- lgc-47 (Ligand-gated ion channel 50)
- lin-41 (Protein lin-41)
- lis-1 (Lissencephaly-1 homolog)
- mdt-17 (Mediator of RNA polymerase II transcription subunit 17)
- mes-1 (Protein mes-1)
- mex-1 (C3H1-type domain-containing protein)
- mex-5 (Zinc finger protein mex-5)
- mlh-1 (DNA mismatch repair protein S5 domain-containing protein)
- mrp-7 (Multidrug resistance protein mrp-7)
- mtm-6 (Phosphatidylinositol-3,5-bisphosphate 3-phosphatase MTMR6;phosphatidylinositol-3,5-bisphosphate 3-phosphatase)
- npp-9 (Nuclear Pore complex Protein)
- nprt-1 (Nicotinate phosphoribosyltransferase)
- nte-1 (Patatin-like phospholipase domain-containing protein ZK370.4)
- oma-2 (CCCH-type zinc finger protein oma-2)
- paa-1 (putative serine/threonine-protein phosphatase PP2A regulatory subunit)
- pam-1 (Puromycin-sensitive aminopeptidase)
- parp-1 (Poly)
- patr-1 (Protein PAT1 homolog 1)
- pdk-1 (3-phosphoinositide-dependent protein kinase 1)
- pitr-1 (Phosphate transporter)
- pod-1 (Coronin-7)
- ppk-3 (1-phosphatidylinositol-3-phosphate 5-kinase)
- prmt-1 (Protein arginine N-methyltransferase 1)
- puf-3 (PUM-HD domain-containing protein)
- puf-7 (Pumilio domain-containing protein 7)
- ragc-1 (Ras-related GTP-binding protein C)
- rcor-1 (REST corepressor rcor-1)
- rme-4 (UDENN domain-containing protein)
- rme-6 (Receptor-mediated endocytosis protein 6)
- rnp-8 (RRM domain-containing protein)
- rpn-1 (26S proteasome non-ATPase regulatory subunit 2)
- rpn-2 (26S proteasome non-ATPase regulatory subunit 1)
- rpt-3 (putative 26S proteasome regulatory subunit 6B)
- samp-1 (Transmembrane protein 201 homolog)
- scrm-1 (Phospholipid scramblase)
- skn-1 (BZIP domain-containing protein;Protein skinhead-1)
- slfl-5 (Tr-type G domain-containing protein)
- sms-1 (Phosphatidylcholine:ceramide cholinephosphotransferase 1)
- spn-4 (RRM domain-containing protein)
- sra-35 (Serpentine Receptor, class T)
- T04C9.1 (Rho GTPase-activating protein 26;SH3 domain-containing protein)
- tbc-10 (Rab-GAP TBC domain-containing protein)
- tbc-14 (TBC1 domain family member 15)
- tbc-2 (PH domain-containing protein)
- tcc-1 (Ribosome-binding protein 1)
- tim-1 (Protein timeless homolog)
- tlk-1 (Protein kinase domain-containing protein;Serine/threonine-protein kinase tousled-like 1)
- uaf-1 (Splicing factor U2AF 65 kDa subunit)
- uba-1 (E1 ubiquitin-activating enzyme)
- ubc-15 (UBC core domain-containing protein;UBIQUITIN_CONJUGAT_2 domain-containing protein;Ubiquitin-conjugating enzyme E2 J2)
- ubc-25 (Ubiquitin-conjugating enzyme E2 25)
- ubc-8 (UBC core domain-containing protein)
- ubq-1 (Ubiquitin-related)
- vps-16 (Vacuolar protein sorting-associated protein 16 homolog)
- vps-41 (Vacuolar protein sorting-associated protein 41 homolog)
- wip-1 (WH2 domain-containing protein)
- Y48E1C.2 (carnosine N-methyltransferase)
- Y57A10A.31 (RING-type domain-containing protein)
- zer-1 (Zyg eleven-related protein 1)
- zyg-11 (Early embryogenesis protein zyg-11)
